Organism: Homo sapiens
Source: Enrichr library PFOCR Pathways 2023
Set type: genes read from a pathway figure of a published paper
Resource: https://pfocr.wikipathways.org/

Genes (9):
- RGS5 (regulator of G protein signaling 5)
- PIGF (phosphatidylinositol glycan anchor biosynthesis class F)
- EGFR (epidermal growth factor receptor)
- PDGFB (platelet derived growth factor subunit B)
- MTOR (mechanistic target of rapamycin kinase)
- PDGFC (platelet derived growth factor C)
- NRP1 (neuropilin 1)
- PDGFD (platelet derived growth factor D)
- CDH5 (cadherin 5)

Set: PMC3258432 F6
Study: PMC3258432
